Organism: Danio rerio
Source: Gene Ontology annotations
Aspect: molecular function
Evidence codes: IBA biological aspect of ancestor; ISS sequence or structural similarity

Genes annotated directly (2):
- rbm24a (RNA binding motif protein 24a): enables, ISS
- unk (unk zinc finger): enables, IBA

GO term: mRNA CDS binding
Binding to an mRNA molecule coding sequence (CDS).
Identifier: GO:1990715
Synonyms: mRNA coding region binding; mRNA coding sequence binding
Parent terms: is a mRNA binding
